Organism: Homo sapiens
Source: ChEA3 tissue library, brain
Content: genes co-expressed with the factor in samples of this tissue

Co-expressed genes (300):
HHAT, OR5BB1P, OR5D16, GNPDA1, CYP2AB1P, BFSP1, FRYL, MTND4P26, CHD1, TAS2R6P, ZNF154, GOLPH3, BNIP3L, TRMT11, SCFD1, CAPRIN1, CPSF3, ERBIN, TSPYL5, PHIP, XRN1, RCBTB2, ANKRD20A19P, EIF4E, ATM,
GVQW1, CHD9, RP11-241F15.3, THOC2, FAM186B, INTS2, MDM4, CSNK1A1, TUBB3P1, ACSM3, HSPE1-MOB4, DDX5, P4HA1, OR5M11, RP11-512G4.1, TRIM64C, DNAJB13, POC1B, CFAP69, TMEM98, STRN3, MYPN, GPBP1, PTPN13, ALG10B,
IAH1, DOCK5, PCDHGA1, RP11-193H5.8, SEMA5A, CEP83, SFT2D2, REST, MMS22L, TRPM7, CETN3, PCMTD1, FANCM, RP11-572P18.1, ZFHX4, STAG2, GNAI3, ACTRT1, TMEM41B, MTF2, RPL7, ZBTB20, KARS1P1, ACSM2B, CEP350,
SBNO1, RBPJ, SOX11, TOB1, KIF20B, CYSLTR1, ZNF292, TCF12, RO60, THAP6, AKR1B15, FAM169BP, DDX6, PPP1R12A, CENPC, FNIP1, NBEAL1, MPHOSPH9, RIF1, ZMYM2, RRM1, NBPF14, KMT2E, ALPK1, NAA25,
N4BP2L2, MOB1A, RP11-673C5.1, UROC1, HAUS5, PAN3, PHTF2, RDH16, ARSD, ZNF638, LCLAT1, ZNF121, ZNF585A, UBR5, PTBP2, CT83, WEE1, MAGT1, AC007387.2, PRPF40A, RAD51B, PPP1CB, ARHGAP5, CCNC, AKAP13,
DCUN1D1, SAR1A, PPP6R3, KMT2C, ADAM10, EMC2, RPL21P12, LRP6, RFX3, TIGD1, ZNF827, ATL3, C6orf62, CCNT1, DCLRE1C, ARID2, SLX4IP, IQGAP1, RANBP17, PDCD4, SPIN1, NHSL1, ZNF880, TGIF1, FGD4,
DHRS2, SNX13, EIF3E, MPDZ, MRPL42, MAPK1IP1L, CREB5, DDX3X, PDGFC, FZD3, FAM171B, PPARGC1B, BAG4, HMGB1P31, ABCB7, BAZ2B, ADAM17, CACUL1, TMEM236, MAPDA, OTX1, ZMYM5, SOX6, SOX9, NUP107,
CNOT9, THUMPD1, SMG9, AC016142.1, AC104981.1, AL133335.1, MTCO3P21, CD2AP, INO80D, AC066615.1, UBE2W, TCF4, MAN2A1, S100PBP, PHC3, ADNP, SRGAP2C, SESN3, OPRM1, ZNF518A, ESR1, ZFYVE16, SYNE2, TECRL, RDX,
AGO3, SHPRH, LMAN1, RP11-124L9.2, COPB1, ZNF93, WTAP, UTRN, PUS7L, AASS, TJP1, NIBAN1, ORC4, CIP2A, RAD54B, NUP43, OCLN, IKZF3, NDC80, IBTK, SEC22B, RP11-749H20.3, CKS2, TMEM33, CEP97,
ADAP2, SMC2, SNCAIP, GNB4, CALU, SET, UGCG, PARP15, NUSAP1, ROCK1, TRA2A, PTAR1, ZBTB10, TP53INP1, BMPR1A, TASOR, CYP4F11, SWAP70, GALNT1, DARS1, PPP1R9A, OLA1P3, SKIL, PGGT1B, ITGB3BP,
FOXD2, SUCO, HIF1A, LITAF, HBP1, BRIP1, ZNF22, ASB3, CCDC43, RP11-343H5.4, TMF1, ANKIB1, CASP8AP2, RP11-153M7.3, EYS, MCTP2, SMG1P4, NEK1, G2E3, ATP10B, KLHL24, NKAIN3, RSPRY1, TSPAN6, GALR1,
AC109829.2, REV3L, KLHL28, XPO1, FAM76A, HELB, PGM3, PAICS, TRIP11, UGGT2, STON2, ESF1, CD164, ACSM2A, THRAP3, POLR3F, SF3B1, TMEM260, SRSF10, EMP2, NOTCH2, TCEANC, SEPTIN7, GPC6, CCDC152

Transcription factor: BBX (BBX high mobility group box domain containing)
